actomyosin contractile ring contraction (GO:0000916)
Drosophila melanogaster, FlyEnrichr library GO Biological Process 2018

Set type: genes annotated to a Gene Ontology biological process

Genes (11):
brun Cog7 Exo84 feo fwd fws ghi pav Rab11 Sec8 vib
